ISCA1 (Homo sapiens): relations recorded in curated interaction databases

ISCA1 interacts with ALAS1 (BioGRID) [PMID 33961781]; ANLN (BioGRID) [PMID 33961781]; BACH1 (BioGRID) [PMID 33961781]; BDH1 (BioGRID) [PMID 33961781]; BOLA3 (BioGRID) [PMID 33961781]; C17orf49 (BioGRID) [PMID 33961781]; CHDH (BioGRID) [PMID 33961781]; CSH1 (IntAct/BioGRID) [PMID 28514442, 33961781]; CSH2 (BioGRID) [PMID 28514442, 33961781]; CTBP2 (BioGRID) [PMID 30585266]; CUL3 (BioGRID) [PMID 35563538]; DNPEP (BioGRID) [PMID 33961781]; DUS3L (BioGRID) [PMID 33961781]; ELAVL1 (BioGRID) [PMID 19322201]; ESRRG (BioGRID) [PMID 33961781]; FLAD1 (BioGRID) [PMID 33961781]; GCDH (IntAct/BioGRID) [PMID 26186194, 28514442]; GH2 (IntAct/BioGRID) [PMID 26186194, 28514442, 33961781]; GORASP2 (IntAct/BioGRID) [PMID 28514442, 33961781]; GRIPAP1 (BioGRID) [PMID 33961781]; H2BC18 (IntAct/BioGRID) [PMID 30021884]; HSCB (IntAct/BioGRID) [PMID 28380382]; HSPB9 (IntAct/BioGRID) [PMID 26186194, 28514442, 33961781]; IBA57 (BioGRID) [PMID 33961781]; IDE (BioGRID) [PMID 33961781].
ISCA1 interacts with IL1F10 (BioGRID) [PMID 33961781]; ISCA2 (IntAct/BioGRID) [PMID 25347204, 33961781]; KBTBD11 (BioGRID) [PMID 33961781]; KIF11 (BioGRID) [PMID 33961781]; KIF15 (BioGRID) [PMID 33961781]; KLHL42 (BioGRID) [PMID 33961781]; LENG8 (BioGRID) [PMID 33961781]; LRRC36 (IntAct/BioGRID) [PMID 28514442, 33961781]; LRSAM1 (BioGRID) [PMID 33961781]; LZTS2 (IntAct/BioGRID) [PMID 26186194, 28514442, 33961781]; MACF1 (BioGRID) [PMID 33961781]; METTL26 (BioGRID) [PMID 33961781]; MGME1 (BioGRID) [PMID 33961781]; MGST3 (IntAct) [PMID 29568061]; MID1IP1 (BioGRID) [PMID 33961781]; MRM1 (BioGRID) [PMID 29568061]; MRPL58 (IntAct/BioGRID) [PMID 20186120]; NLK (BioGRID) [PMID 33961781]; NLRX1 (BioGRID) [PMID 33961781]; NUDT12 (BioGRID) [PMID 33961781]; NUDT6 (IntAct/BioGRID) [PMID 26186194, 28514442, 33961781]; ORC3 (BioGRID) [PMID 33961781]; PDIA6 (IntAct/BioGRID) [PMID 26186194, 28514442]; PDK1 (IntAct/BioGRID) [PMID 29568061]; PDSS2 (BioGRID) [PMID 33961781].
ISCA1 interacts with PKM (BioGRID) [PMID 33961781]; PLPPR2 (IntAct/BioGRID) [PMID 26186194, 28514442, 33961781]; PRORP (BioGRID) [PMID 33961781]; PSMD2 (BioGRID) [PMID 33961781]; PTPN23 (BioGRID) [PMID 33961781]; PTRH1 (BioGRID) [PMID 33961781]; PYCR3 (BioGRID) [PMID 33961781]; QTRT1 (BioGRID) [PMID 33961781]; RAB40A (IntAct/BioGRID) [PMID 26186194, 28514442, 33961781]; RAB40AL (IntAct/BioGRID) [PMID 26186194, 28514442, 33961781]; RAB40B (IntAct/BioGRID) [PMID 26186194, 28514442, 33961781]; RAB40C (BioGRID) [PMID 33961781]; RGS3 (IntAct/BioGRID) [PMID 28514442, 33961781]; RIN1 (IntAct/BioGRID) [PMID 28514442, 33961781]; SCGB1D1 (IntAct/BioGRID) [PMID 28514442, 33961781]; SEC24B (BioGRID) [PMID 33961781]; SELENOO (BioGRID) [PMID 33961781]; SPATA24 (IntAct/BioGRID) [PMID 28514442]; SPSB3 (BioGRID) [PMID 33961781]; STX17 (BioGRID) [PMID 35831314]; TAFA3 (IntAct/BioGRID) [PMID 28514442]; TATDN2 (BioGRID) [PMID 33961781]; TBC1D2 (BioGRID) [PMID 33961781]; TBRG4 (BioGRID) [PMID 32877691]; TDP2 (BioGRID) [PMID 33961781].
ISCA1 interacts with TEPSIN (IntAct/BioGRID) [PMID 26496610, 32073997, 33961781]; THNSL1 (BioGRID) [PMID 33961781]; TMEM17 (IntAct/BioGRID) [PMID 26638075]; TMLHE (BioGRID) [PMID 33961781]; TPP2 (BioGRID) [PMID 33961781]; TRAF2 (IntAct/BioGRID) [PMID 28514442, 33961781]; TRAPPC14 (BioGRID) [PMID 33961781]; TRAPPC2 (BioGRID) [PMID 33961781]; TRAPPC2B (BioGRID) [PMID 33961781]; TRAPPC4 (BioGRID) [PMID 33961781]; TRAPPC9 (BioGRID) [PMID 33961781]; TRIB1 (IntAct/BioGRID) [PMID 28514442, 33961781]; TRIB2 (IntAct/BioGRID) [PMID 28514442, 33961781]; TRIM65 (BioGRID) [PMID 33961781]; WDR18 (IntAct/BioGRID) [PMID 26186194, 28514442, 33961781]; YARS2 (BioGRID) [PMID 33961781]; ZMAT3 (IntAct/BioGRID) [PMID 26186194, 28514442].
ISCA1 is affected by tetra-mu3-sulfido-tetrairon (IntAct) [PMID 14681455, 25347204, 32311335].
ISCA1 is in a complex with ISCA2 (IntAct) [PMID 14681455, 25347204, 32311335].